Organism: Homo sapiens
Source: Probes & Drugs

Targets (27):
- CCNB1 (cyclin B1): cellular pActivity 8.15
- CCND1 (cyclin D1): biochemical pActivity 7.96; cellular pActivity 7.96
- CCNE1 (cyclin E1): cellular pActivity 8.05
- CCNH (cyclin H): biochemical pActivity 7.6
- CCNT1 (cyclin T1): biochemical pActivity 8.3; cellular pActivity 8.3
- CDK1 (cyclin dependent kinase 1): inhibitor; biochemical pActivity 8.15; cellular pActivity 8.3
- CDK10 (cyclin dependent kinase 10): inhibitor; drug target
- CDK11B (cyclin dependent kinase 11B): inhibitor; drug target
- CDK12 (cyclin dependent kinase 12): inhibitor; drug target
- CDK13 (cyclin dependent kinase 13): inhibitor; drug target
- CDK14 (cyclin dependent kinase 14): inhibitor; drug target
- CDK15 (cyclin dependent kinase 15): inhibitor; drug target
- CDK16 (cyclin dependent kinase 16): inhibitor; drug target
- CDK17 (cyclin dependent kinase 17): inhibitor; drug target
- CDK18 (cyclin dependent kinase 18): inhibitor; drug target
- CDK19 (cyclin dependent kinase 19): inhibitor; drug target
- CDK2 (cyclin dependent kinase 2): inhibitor; biochemical pActivity 8.05; cellular pActivity 8.3
- CDK20 (cyclin dependent kinase 20): inhibitor; drug target
- CDK3 (cyclin dependent kinase 3): biochemical pActivity 8.05; cellular pActivity 8.3
- CDK4 (cyclin dependent kinase 4): biochemical pActivity 7.96; cellular pActivity 7.96
- CDK5 (cyclin dependent kinase 5): inhibitor; drug target
- CDK6 (cyclin dependent kinase 6): inhibitor; drug target
- CDK7 (cyclin dependent kinase 7): biochemical pActivity 7.6
- CDK8 (cyclin dependent kinase 8): inhibitor; drug target
- CDK9 (cyclin dependent kinase 9): biochemical pActivity 8.3; cellular pActivity 8.3
- KDR (kinase insert domain receptor): biochemical pActivity 6.79
- MNAT1 (MNAT1 component of CDK activating kinase): cellular pActivity 7.6

Compound: roniciclib
